# resistance to chemicals: decreased (lovastatin)

Organism: Nakaseomyces glabratus CBS 138
Source: Candida Genome Database phenotype annotations

Genes whose perturbation gives this phenotype (1):
- UPC2A: null, haploid, classical genetics PMID:21199190

Parent terms: is a resistance to chemicals: decreased
